Organism: Homo sapiens
Source: ChEA3 tissue library, innate immunity
Content: genes co-expressed with the factor in samples of this tissue

Co-expressed genes (300):
HIPK1, TAF1, TTBK2, TCF20, USP34, ZBTB44, DDX17, HECTD4, NF1, SETD2, PHF3, UBN2, DCAF17, ZMYM4, TPR, HP1BP3, HERC1, CCDC14, TAOK1, PUM2, SLC25A36, CREBZF, ZKSCAN1, CLASP1, CHD6,
RAB11FIP2, BRD10, HERC2, RALGAPB, KDM3B, TOP2B, MBTD1, CNOT6, BOD1L1, TRIM44, ZNF148, SIN3A, AKAP9, NKTR, ZNF558, PCNX4, BLTP1, NSD3, KAT6B, ZNF292, RPRD1A, PHC3, PCMTD2, DMTF1, PJA2,
SLC35E2B, ZC3H11A, TMOD3, MIB1, IREB2, KMT2A, ARHGEF7, UBXN7, SETD5, DDX6, EIF4G3, SBF2, RSBN1, APC, RNF38, PANK3, POU2F1, TASOR, CAPN7, HACE1, SMC5, ZRANB1, MRTFB, EIF4B, CSDE1,
SOCS7, HERC2P2, ANKIB1, CUL4B, ERC1, ZNF12, NSD2, SPECC1L, ANKRD26, ZBTB18, AKAP11, FAM199X, CEP97, KDM3A, KMT2C, DPY19L4, DHX40, G3BP2, TCF12, ROCK2, CKAP5, SNAPC3, PRRC2B, R3HDM2, GSK3B,
EXOC5, ZMYM2, TBL1XR1, MTCL2, PHF2, ZC3H6, GOLGB1, GPSM2, BPNT2, PHF20L1, SMC1A, ARPP19, ALMS1, CASC3, SMARCA2, ARHGAP32, SACS, FBXW2, IPO9, DDHD2, PPP2R5E, ZNF664, ACACA, NSD1, TMCC1,
EPM2AIP1, C2CD5, AGO1, ANKRD17, PTPN11, MARCHF6, IMPACT, ERBIN, KIF5B, MAN1A2, TNKS, KIAA1958, CBFA2T2, ACBD5, ATXN7L3B, UBE3A, TM9SF3, ATRX, RBM33, AP2B1, HNRNPU, CLCN3, HLTF, SNRNP200, SMARCC2,
ARHGAP35, MSL1, MINDY2, CANX, TP53BP1, DPY19L3, MATR3, ZFP90, SMARCC1, FER, ATP2B4, KLHL9, KIAA1143, STAU2, TTC14, WDR82, SPAST, CLASP2, CEP290, ZNF638, PPM1B, MYO9A, XPOT, CSNK2A1, CDKN1B,
SMAD4, OGA, PNISR, ADNP, ZNF770, WNK1, ADD1, TNRC6A, COPG2, NONO, RANBP6, ADAM22, ZYG11B, YLPM1, TTC3, PDS5B, ALG10B, GTF2I, DYNC1H1, PABPC1, PRKAB2, ITPRID2, UNC119B, VPS13A, RNF20,
GAB1, PIP4K2B, FAN1, SMC3, ZSCAN29, IPMK, LANCL1, MOB1B, TMOD2, CPLANE1, HNRNPR, USP9X, KLHDC10, DIPK2A, ZNF354C, RERE, LNPK, ZMYND11, ARID1B, OBSCN, KLF12, ARHGEF9, DENND5B, KLF7, LRRC58,
NUCKS1, ANKRD12, SUCO, FAM168A, TMEM106B, NPEPPS, MACF1, PRKCI, QSER1, BRWD3, NUDT3, CEP170, MTX3, HIPK2, CBX5, ARFGEF1, SEPTIN2, PPP3CB, ZC3H14, PEX1, BTBD3, ADGRA3, LIX1L, CAPRIN1, WDR27,
FBXO45, SIPA1L2, CDK14, SMAD5, ZNF445, PCBP2, ZC3H13, LRP8, ZFP14, PARG, XPR1, PCNT, BBX, TTC17, POGZ, CASD1, MPRIP, ZNF512, PREPL, EGLN1, MXI1, FBXO11, XPO1, FBXW11, GPAM,
SEC63, ZKSCAN8, KCTD3, CHML, SCRN3, ARID4A, PHF6, RALGPS1, PHF14, RNMT, TOPBP1, AGTPBP1, FOXK1, USP22, BCLAF3, USP47, BTRC, CCP110, TMTC4, BICD1, SPIN1, DYNC1LI2, CMTM4, LDLRAD4, RFX7

Transcription factor: NR2C2 (nuclear receptor subfamily 2 group C member 2)
